Gene set: response to cortisol
Species: Homo sapiens
Database: Harmonizome dataset GO Biological Process Annotations 2025
Description: Any process that results in a change in state or activity of a cell or an organism (in terms of movement, secretion, enzyme production, gene expression, etc.) as a result of a cortisol stimulus. Cortisol is the major natural glucocorticoid synthesized in the zona fasciculata of the adrenal cortex; it affects the metabolism of glucose, protein, and fats and has appreciable mineralocorticoid activity. It also regulates the immune system and affects many other functions. (Gene Ontology, GO_0051414)
Link: http://amigo.geneontology.org/amigo/term/GO:0051414
Set type: biological process
Association: gene-biological process associations from curated gene annotations
Measurement: association by literature curation

Genes (3):
SLIT2, SLIT3, KLF9
